Esophageal Ulcer
Rattus norvegicus, Rat Genome Database disease ontology annotations

A rare form of gastrointestinal ulcer.

Identifier: DOID:9008497
Parent terms: is a peptic esophagitis; is a gastroesophageal reflux disease
Evidence codes: IEP expression pattern

Genes annotated directly (1):
- Ptger2 (prostaglandin E receptor 2): IEP PMID:25059824
